Organism: Homo sapiens
Source: Enrichr library Jensen TISSUES
Set type: genes or proteins expressed in a tissue or cell type
Resource: http://tissues.jensenlab.org/

Genes (264):
AMBN, PRMT5, AURKB, SHBG, TDRD1, NANOS1, PIWIL2, ACTB, HSPA4, RNF17, NXF2, TEX12, ODF1, CNTLN, SPAG4, HPGDS, DPY19L2, TSPY1, TFAP2C, PEG3, CSTF2, CASP9, IGF2R, SOX17, SALL4,
YBX2, H4C5, HASPIN, AFP, WNT4, BMP8B, MSX1, TF, CALM2, H2AX, IZUMO1, KITLG, MSH4, TNFRSF8, USP9Y, H2BC21, AQP7, RUNX2, GATA4, AMELX, TNP2, H4C9, H4C14, GAPDHS, MOV10L1,
ALPG, MMP20, CSTF2T, AKT1, CDK2, TENT2, PGR, WT1, DNMT3L, DDX6, IZUMO1R, KLF4, DNMT3A, TGFB1, CASP3, MEST, BRDT, CTCF, PRL, BMP2, BOLL, BGLAP, SMC3, ACR, CDH1,
H4C6, TNP1, SLC2A3, PRM1, INSL3, GPER1, CCND2, H4C13, VCL, SHH, CRISP1, KCNQ1OT1, LIF, DNMT3B, TERT, PRDM1, ADAM2, SLC2A14, CDX2, BCL2L1, H4C16, TERB1, ZFY, MSX2, LIN28A,
LHX8, NANOG, H4C2, MLH1, LHCGR, CRISP2, PGK1, H4C12, ACRV1, SGO2, DAZ1, HORMAD1, RBMXL2, NOTCH1, INHA, SPO11, DAZL, HSPA2, DAZAP1, RBMY1A1, CYP11A1, CYP26B1, H2AC20, DDX3Y, DDX4,
DNMT1, CDH17, CD9, LDHC, HRAS, AKAP3, GPC3, DICER1, SYCP2, CREM, AQP8, CTAG1B, PRDM14, CYP17A1, SLC25A18, DAZ4, STRA8, XIST, FASLG, SPAM1, FGF9, CATSPER1, OAZ3, NR6A1, INCENP,
TRIM36, PAX9, H4C11, TUFT1, FUT4, EIF4G1, CTCFL, SOX2, UBE2B, MAEL, TET3, TSPY10, MEG3, CCNA1, AR, SLC25A31, GAPDH, AKAP4, DDX25, KIT, FGF4, CLGN, IGF2, RAD21L1, MSH5,
H1-6, CSN1S1, SOHLH1, TEX14, SPANXA1, H4C4, CDH2, H2BC1, TBP, WBP2NL, DPPA3, SRC, AMELY, SPAG9, ESR1, HSD3B1, DND1, SRY, H4C1, FST, KCNU1, NASP, HSA-MIR-371A-3P, TEKT1, MAGEA4,
PGK2, PIWIL4, NECTIN3, PRDM9, GJA1, FOXL2, HSP90AA1, POU5F1, IBSP, SOHLH2, SYCP1, ESR2, KLK4, CLU, ANLN, TEX101, NANOS3, BMP4, CLDN11, DNTT, PIWIL1, LDHA, PRDM10, MYC, RXFP2,
SPP1, SOX9, NANOS2, STAG3, NR5A1, DMRT1, TEX11, NXF2B, H2AC18, SLC2A8, RBMX, CYP19A1, DHH, TP53, HSA-MIR-372-3P, CALM3, H4C3, CALM1, SMC1B, H4C8, CA2, NAT9, SYCP3, FMR1, TJP1,
ACTR3, CTNNB1, DSPP, RAD51, ENAM, H4C15, PRM2, SPRY4, FGF2, H1-1, AMHR2, PUM2, STAR, ATM

Gene list: Germ_cell
